Disease: USMANI-RIAZUDDIN SYNDROME, AUTOSOMAL DOMINANT
Species: Homo sapiens
Database: Rat Genome Database disease ontology annotations
Description: This disease is a neurodevelopmental disorder characterized by global developmental delay with impaired intellectual development and speech delay, hypotonia, and behavioral abnormalities, most commonly aggressive behavior.
Identifier: DOID:9000636
Synonyms: autosomal dominant Usmani-Riazzudin syndrome; USRISD
Parent terms: is a Neurodevelopmental Disorders; is a Muscle Hypotonia
Evidence codes: IAGP association of genotype and phenotype

Genes annotated directly (1):
- AP1G1 (adaptor related protein complex 1 subunit gamma 1): IAGP from ClinVar; IAGP from OMIM; IAGP from ClinVar PMID:25741868; 2 more
